Organism: Aspergillus nidulans FGSC A4
Source: Gene Ontology annotations
Aspect: molecular function
Evidence codes: IBA biological aspect of ancestor; IEA electronic annotation

Genes annotated directly (3):
- pbsA: enables, IEA
- ANIA_04926 (uncharacterized protein): enables, IBA
- ANIA_03815 (protein spaA): enables, IBA

GO term: MAP kinase scaffold activity
The binding activity of a molecule that functions as a physical support for the assembly of a multiprotein mitogen-activated protein kinase (MAPK) complex. Binds multiple kinases of the MAPKKK cascade, and also upstream signaling proteins, permitting those molecules to function in a coordinated way. Bringing together multiple enzymes and their substrates enables the signal to be transduced quickly and efficiently.
Identifier: GO:0005078
Synonyms: MAP-kinase scaffold protein activity
Parent terms: is a signaling adaptor activity; is a protein complex scaffold activity
